# SRCAP (Snf2 related CREBBP activator protein)

Organism: Homo sapiens
Source: ChEA3 tissue library, muscle
Content: genes co-expressed with the factor in samples of this tissue

Co-expressed genes (300):
KMT2D PRR12 KMT2B CREBBP HCFC1 NCOR2 SETD1A SETD1B EP400 RERE ZC3H4 MAML1 LARP1 INTS1 BRD4 MGRN1 POM121 SYMPK KDM2A AHDC1 REXO1 ZNF142 PTPN23 MARK2 POM121C
NCOA6 SRRM2 BICRA EP300 MBD6 GIGYF1 ZNF592 PHF2 PKD1 TSC2 PPIL2 BRPF3 SHANK3 CHERP CASKIN2 SUPT6H ATG2A GBF1 NFIC ULK1 DUSP8P5 NUP214 WNK2 BCL9L GGA3
FBRS RANBP10 MCM3AP GATAD2B RPTOR CIC PRRC2A SYVN1 PHRF1 PELP1 PRPF8 SF3A1 MAU2 CASZ1 TMEM94 DNM2 DAB2IP RGP1 CYP2D6 TAF4 FBRSL1 SF1 CNOT3 ZFP41 CCDC97
CASC3 ZC3H18 IQSEC1 ZNF213 GSE1 DLGAP4 NPRL3 TNK2 BAG6 PRRC2B SP2 LLNLR-304A6.2 CELSR2 IGHMBP2 UBE2O TBC1D10B PHF12 ZC3H3 BRF1 ZNF276 CRAMP1 SCRIB ADD1 BRD1 PNPLA7
MLXIP ARID1A MECP2 PCIF1 HNRNPUL2-BSCL2 RPAP1 ANAPC2 SPEN SEC16A INTS11 MED25 CPSF7 MED12 TRRAP FOXJ2 BAZ2A EPS15L1 SCAF1 RP11-384K6.6 ATN1 UBN1 SPEG PI4KA SNRNP200 SAFB
MEF2D EXD3 MICAL3 CRTC1 FAM193A FLRT1 RP11-274B21.3 RTEL1-TNFRSF6B RP11-368J22.2 YLPM1 CCDC9B PKD1P6 UNK ASPSCR1 ZNF335 SMG7 OBSCN MUC6 MRTFA DGKZ BRD3 KLHDC4 ANKRD11 ZNF512B ATG9A
CIZ1 UBXN11 TAB1 GPATCH8 SCAF4 RPRD2 PILRB ARHGEF11 NPIPB3 RFX1 CLUH ANKRD52 MAST3 TNRC6C WASH2P SBF1 EIF4G1 MLLT6 PKD1P1 RP11-231C14.4 CICP14 ZNF362 RP11-274B21.2 SAFB2 TUBGCP6
ZNF783 PACS2 CAMTA2 LRCH4 SMARCC2 ZCCHC14 JAKMIP3 DENND4B MLLT1 ZMIZ2 MYH14 TJAP1 RBM33 MYBBP1A DENND1A TBC1D13 ZHX2 FAM193B NUTM2G DGCR8 CUX1 EPN2 PPP6R1 DDX51 PRDM2
C15orf62 WASH6P MYO18A UPF1 CSNK1D FOXK1 SLC35E2B TPCN1 SPDYE2 GTF3C1 DYSF MZF1 USP36 SOX13 SFSWAP FHIP2B H1-9P TMEM8B MAVS RIPOR1 DUSP7 ASCC2 ZNF777 CLASRP ZNF687
MADD CROCC TOM1L2 SYNPO2L ZNF384 CDK11B SPDYE6 EPN1 TMEM201 RNPEPL1 AC093838.4 PLEKHM2 NUTM2D SH2B1 MED24 DOCK6 SEC14L1 PHF8 PITPNM2 TSNARE1 POGZ KLC2 BAHCC1 MAP7D1 KDM3B
MDC1 TMEM63A TNRC18 RP11-274B21.4 GIT1 BCL9 PER1 MED16 RP11-958N24.1 TRPM4 CLEC16A NUMA1 RP11-460E7.8 SLC17A7 SBK1 PLAGL2 ATXN2L RNF103-CHMP3 DOT1L CARM1 TRAPPC9 HUWE1 AUTS2 BCORL1 DMAP1
USP21 PRPF40B MAN2C1 FAM222B MAST2 PXN RAPGEF1 NFIX USP20 NUTM2A RYR1 INPP5E UBTF NFATC1 KSR1 MAP1S TBC1D17 UBAP1L PTOV1 PRPF6 SPDYE10 NPIPA1 DIP2C TECPR2 PSKH1
